# cyclin L-CDK11 complex

Organism: Rattus norvegicus
Source: Gene Ontology annotations
Aspect: cellular component
Evidence codes: ISO sequence orthology; ISS sequence or structural similarity

A protein complex consisting of cyclin L and cyclin-dependent kinase 11 (CDK11). Cyclins are characterized by periodicity in protein abundance throughout the cell cycle. Cyclin-dependent kinases represent a family of serine/threonine protein kinases that become active upon binding to a cyclin regulatory partner.

Genes annotated directly (4):
- Ccnl2 (cyclin L2): part of, ISO
- Cdk11bl1 (cyclin-dependent kinase 11B like 1): part of, ISO
- Ccnl1 (cyclin L1): part of, ISO
- Cdk11b (cyclin-dependent kinase 11B): part of, ISS; ISO

Identifier: GO:0180038
Synonyms: Cdk11-Cyclin L complex
Parent terms: is a cyclin-dependent protein kinase holoenzyme complex
